RBL2
Homo sapiens, miEAA, NPInter mature

microRNAs (48):
hsa-miR-103a-2-5p, hsa-miR-106a-3p, hsa-miR-106b-3p, hsa-miR-107, hsa-miR-146a-3p, hsa-miR-146b-5p, hsa-miR-17-3p, hsa-miR-18b-3p, hsa-miR-20a-3p, hsa-miR-20b-3p, hsa-miR-25-3p, hsa-miR-302a-3p, hsa-miR-302b-3p, hsa-miR-302c-3p, hsa-miR-302d-3p, hsa-miR-3120-3p, hsa-miR-3125, hsa-miR-3130-3p, hsa-miR-3150a-3p, hsa-miR-3175, hsa-miR-32-3p, hsa-miR-33b-3p, hsa-miR-34a-3p, hsa-miR-363-3p, hsa-miR-367-3p,
hsa-miR-372-3p, hsa-miR-373-3p, hsa-miR-4314, hsa-miR-515-3p, hsa-miR-519d-3p, hsa-miR-519e-3p, hsa-miR-520a-3p, hsa-miR-520b-3p, hsa-miR-520c-3p, hsa-miR-520d-3p, hsa-miR-520e-3p, hsa-miR-526b-3p, hsa-miR-545-3p, hsa-miR-548o-3p, hsa-miR-548p, hsa-miR-586, hsa-miR-7-1-3p, hsa-miR-7-2-3p, hsa-miR-7153-5p, hsa-miR-92a-1-5p, hsa-miR-92b-3p, hsa-miR-93-3p, hsa-miR-96-3p
